embryonic/larval mouth
Drosophila melanogaster, FlyBase phenotype annotations (phenotypic class, or the anatomical structure affected)

Most anterior region of the embryonic/larval gut which opens anteriorly.

Identifier: FBbt:00001843
Synonyms: larval mouth
Parent terms: is a multicellular structure; part of embryonic head; part of larval head; part of embryonic/larval alimentary canal

Genes whose perturbation gives this phenotype (6):
- Src42A (Src oncogene at 42A): Src42A<myri> PMID:16831834
- KdelR (KDEL receptor): KdelR<31Em2> (larval stage) PMID:24204897; KdelR<k00311> (larval stage) PMID:24204897
- tai (taiman): tai<BG01746> (increased number) PMID:24931409
- skd (skuld): skd<pap-53> PMID:11090137; skd<pap-1> PMID:11090137
- Kr-h1 (Kruppel homolog 1): Kr-h1<1> (embryonic stage) PMID:10772791
- y (yellow): y<3d> PMID:16272418; y<a77> PMID:16272418; y<D91> PMID:16272418; 1 more
